Organism: Homo sapiens
Source: Gene Ontology annotations
Aspect: molecular function
Evidence codes: IBA biological aspect of ancestor; IDA direct assay; IEA electronic annotation; IPI physical interaction; ISS sequence or structural similarity

Genes annotated directly (12):
- BMP2 (bone morphogenetic protein 2): enables, IPI with BMPR1B PMID:18184661; IPI with BMPR1A PMID:18184661; IPI with TGFBR3 PMID:18184661; IDA PMID:7811286; 1 more
- SCUBE3 (signal peptide, CUB domain and EGF like domain containing 3): enables, IPI with BMPR1B PMID:33308444; IPI with BMPR1A PMID:33308444; IPI with BMPR2 PMID:33308444
- BMP5 (bone morphogenetic protein 5): enables, IDA PMID:7811286; IEA
- BMP4 (bone morphogenetic protein 4): enables, IDA PMID:7811286; IEA
- SRC (SRC proto-oncogene, non-receptor tyrosine kinase): enables, IPI with ACVR1 PMID:26598555; IPI with BMPR2 (occurs in endothelial cell of umbilical vein) PMID:26598555
- BMP6 (bone morphogenetic protein 6): enables, IDA PMID:7811286; IEA
- ELAPOR2 (endosome-lysosome associated apoptosis and autophagy regulator family member 2): enables, ISS
- BMP7 (bone morphogenetic protein 7): enables, IPI with TGFBR3 PMID:18184661; IEA
- BMP3 (bone morphogenetic protein 3): enables, IDA PMID:7811286
- PYCARD (PYD and CARD domain containing): enables, IPI with BMPR2 PMID:24407287
- RSPO2 (R-spondin 2): enables, IBA
- CDH5 (cadherin 5): enables, IPI with ACVR1 (occurs in endothelial cell of umbilical vein) PMID:26598555; IPI with BMPR2 (occurs in endothelial cell of umbilical vein) PMID:26598555

GO term: BMP receptor binding
Binding to a BMP receptor.
Identifier: GO:0070700
Synonyms: bone morphogenetic protein receptor binding
Parent terms: is a transmembrane receptor protein serine/threonine kinase binding
